Organism: Homo sapiens
Source: Enrichr library Rummagene transcription factors
Set type: gene sets mined from supplementary tables of open-access papers
Resource: https://rummagene.com/

Genes (132):
- ATF7 (activating transcription factor 7)
- BAHD1 (bromo adjacent homology domain containing 1)
- BORA (BORA aurora kinase A activator)
- BRMS1L (BRMS1 like transcriptional repressor)
- CBX3 (chromobox 3)
- CBX4 (chromobox 4)
- CBX5 (chromobox 5)
- CDC6 (cell division cycle 6)
- CHTF18 (chromosome transmission fidelity factor 18)
- CLSPN (claspin)
- CRLS1 (cardiolipin synthase 1)
- CSRNP1 (cysteine and serine rich nuclear protein 1)
- CTCF (CCCTC-binding factor)
- CTDSP1 (CTD small phosphatase 1)
- CTPS2 (CTP synthase 2)
- CXXC1 (CXXC finger protein 1)
- DAXX (death domain associated protein)
- DBR1 (debranching RNA lariats 1)
- DDB2 (damage specific DNA binding protein 2)
- DDX17 (DEAD-box helicase 17)
- DDX42 (DEAD-box helicase 42)
- DNAJC11 (DnaJ heat shock protein family (Hsp40) member C11)
- E2F1 (E2F transcription factor 1)
- E2F3 (E2F transcription factor 3)
- EIF5A (eukaryotic translation initiation factor 5A)
- EIF5AL1 (eukaryotic translation initiation factor 5A like 1)
- ERG (ETS transcription factor ERG)
- EZH2 (enhancer of zeste 2 polycomb repressive complex 2 subunit)
- FAU (FAU ubiquitin like and ribosomal protein S30 fusion)
- FBXO5 (F-box protein 5)
- FGF9 (fibroblast growth factor 9)
- GPC2 (glypican 2)
- GPD1L (glycerol-3-phosphate dehydrogenase 1 like)
- GPS2 (G protein pathway suppressor 2)
- HMBOX1 (homeobox containing 1)
- HMGB1 (high mobility group box 1)
- HMGN2 (high mobility group nucleosomal binding domain 2)
- HNRNPA1 (heterogeneous nuclear ribonucleoprotein A1)
- HNRNPA1L2 (heterogeneous nuclear ribonucleoprotein A1 like 2)
- HNRNPA1L3 (heterogeneous nuclear ribonucleoprotein A1 like 3)
- HNRNPA2B1 (heterogeneous nuclear ribonucleoprotein A2/B1)
- HNRNPA3 (heterogeneous nuclear ribonucleoprotein A3)
- HNRNPD (heterogeneous nuclear ribonucleoprotein D)
- HOXA11 (homeobox A11)
- HOXA7 (homeobox A7)
- HOXA9 (homeobox A9)
- HOXB9 (homeobox B9)
- HR (HR lysine demethylase and nuclear receptor corepressor)
- INTS7 (integrator complex subunit 7)
- INTS9 (integrator complex subunit 9)
- IPO9 (importin 9)
- ITPR1 (inositol 1,4,5-trisphosphate receptor type 1)
- JPH1 (junctophilin 1)
- KNTC1 (kinetochore associated 1)
- KPNB1 (karyopherin subunit beta 1)
- LGALS1 (galectin 1)
- LIF (LIF interleukin 6 family cytokine)
- LYAR (Ly1 antibody reactive)
- MAP3K13 (mitogen-activated protein kinase kinase kinase 13)
- MCM4 (minichromosome maintenance complex component 4)
- MIER1 (MIER1 transcriptional regulator)
- NASP (nuclear autoantigenic sperm protein)
- NFYA (nuclear transcription factor Y subunit alpha)
- NFYC (nuclear transcription factor Y subunit gamma)
- NRP2 (neuropilin 2)
- NUP153 (nucleoporin 153)
- OBI1 (ORC ubiquitin ligase 1)
- OGDH (oxoglutarate dehydrogenase)
- OSBPL7 (oxysterol binding protein like 7)
- OSBPL9 (oxysterol binding protein like 9)
- PCNA (proliferating cell nuclear antigen)
- PDZD11 (PDZ domain containing 11)
- PHF13 (PHD finger protein 13)
- PKMYT1 (protein kinase, membrane associated tyrosine/threonine 1)
- PKN2 (protein kinase N2)
- POLE2 (DNA polymerase epsilon 2, accessory subunit)
- PPP1R8 (protein phosphatase 1 regulatory subunit 8)
- PPP1R9B (protein phosphatase 1 regulatory subunit 9B)
- PPP2R5E (protein phosphatase 2 regulatory subunit B'epsilon)
- PRIM1 (DNA primase subunit 1)
- PRKACA (protein kinase cAMP-activated catalytic subunit alpha)
- PRKDC (protein kinase, DNA-activated, catalytic subunit)
- PRMT1 (protein arginine methyltransferase 1)
- PRPF38B (pre-mRNA processing factor 38B)
- PRRC2C (proline rich coiled-coil 2C)
- PRRT2 (proline rich transmembrane protein 2)
- RAB11B (RAB11B, member RAS oncogene family)
- RAD51 (RAD51 recombinase)
- RANBP1 (RAN binding protein 1)
- RBBP6 (RB binding protein 6, ubiquitin ligase)
- RFC1 (replication factor C subunit 1)
- RPA2 (replication protein A2)
- RPS6KA3 (ribosomal protein S6 kinase A3)
- RSRC2 (arginine and serine rich coiled-coil 2)
- SASS6 (SAS-6 centriolar assembly protein)
- SH3KBP1 (SH3 domain containing kinase binding protein 1)
- SIK2 (salt inducible kinase 2)
- SIN3A (SIN3 transcription regulator family member A)
- SKP2 (S-phase kinase associated protein 2)
- SLBP (stem-loop histone mRNA binding protein)
- SLC38A2 (solute carrier family 38 member 2)
- SLC38A3 (solute carrier family 38 member 3)
- SLC6A4 (solute carrier family 6 member 4)
- SMAD6 (SMAD family member 6)
- SMC1A (structural maintenance of chromosomes 1A)
- SMC3 (structural maintenance of chromosomes 3)
- SP2 (Sp2 transcription factor)
- SREK1 (splicing regulatory glutamic acid and lysine rich protein 1)
- SRSF1 (serine and arginine rich splicing factor 1)
- STAG1 (STAG1 cohesin complex component)
- STAG2 (STAG2 cohesin complex component)
- SYNPO (synaptopodin)
- TAOK3 (TAO kinase 3)
- THAP11 (THAP domain containing 11)
- TMUB2 (transmembrane and ubiquitin like domain containing 2)
- TREX2 (three prime repair exonuclease 2)
- TRIB1 (tribbles pseudokinase 1)
- TRIM27 (tripartite motif containing 27)
- TRIM28 (tripartite motif containing 28)
- TRMT2A (tRNA methyltransferase 2A)
- TUG1 (taurine up-regulated 1)
- UNG (uracil DNA glycosylase)
- USP49 (ubiquitin specific peptidase 49)
- VEGFB (vascular endothelial growth factor B)
- WASF2 (WASP family member 2)
- WEE1 (WEE1 G2 checkpoint kinase)
- ZDHHC17 (zDHHC palmitoyltransferase 17)
- ZEB2 (zinc finger E-box binding homeobox 2)
- ZFP36L2 (ZFP36 like 2 zinc finger CCCH-type)
- ZMYM2 (zinc finger MYM-type containing 2)
- ZNF362 (zinc finger protein 362)
- ZNF513 (zinc finger protein 513)

Set: PMC6157899-pgen.1007642.s019.xlsx-E2F1 Q4 Leading Edge-Unnamed 12 E2F1
Study: PMC6157899
